Organism: Homo sapiens
Source: ChEA3 tissue library, all tissues
Content: genes co-expressed with the factor in samples of this tissue

Co-expressed genes (300):
MDN1, TRIM71, SEPHS1, DNMT3B, LIN28A, POU5F1, VRTN, PODXL, PHC1, LRRN1, RP11-409C19.2, ZNF281, USP44, RASL11B, NUFIP2, LRRK1, ZNF589, ZSCAN10, FASLG, KDM6A, ARID3B, CCDC43, RP11-452D12.1, RCC2, NSD1,
ZIC5, SALL2, PRELID1P3, SPRY4, NUP205, HHLA1, FEM1B, TENT5B, AC005086.2, PMAIP1, ARHGEF7, GALR2, CDC25A, NUP153, C13orf42, SLC7A3, FZD7, ABHD17B, RBM12, GPC4, HASPIN, APELA, MESP1, PAWR, EPHA1,
TCOF1, SERBP1, URB2, PRDM14, JARID2, CYP2S1, JADE1, CLDN6, CD24, RP11-219G10.1, USP9X, APOL5, BOLA3, UGP2, SMARCC1, TICRR, RP11-274B21.1, SRSF4, PARP1, RBPMS2, ERCC6L, ABHD12B, L1TD1, PHF3, ANAPC1,
MAML1, PRADC1P1, ZNF219, HEATR1, CHAF1A, PSIP1, KLHDC7A, DPPA4, SIRT1, ZNF134, JMJD1C, MEX3C, TNRC6A, GPR176, IGF2BP3, TERF1, SEMA6A, SART3, RP11-563H6.1, SFPQ, CDYL, G3BP2, IDNK, CNOT1, KDM2B,
PHF13, RP11-864N7.2, CNMD, PHC1P1, UBQLN1, FOXD3, ZNF697, TEX10, RBM15, UBR5, LGALS9B, BCOR, RP5-850E9.3, PFAS, ZMYND19, NANOGP8, IGF2BP1, RPS15AP38, GPATCH3, HNRNPAB, KPNB1, SAMD9L, HTR6, ADNP2, QSER1,
LARP1, TAF4B, ZFP42, BUB1B, AASS, NLN, G3BP1, HNRNPU, CBS, JPT2, MARS2, TRIM28, NANOG, LMNB1, RP3-395C13.1, LIN28B, DHX9, KIF26A, RP11-520B13.8, ASCC3, CBX2, XPO1, TRIM24, SLC16A1, CECR2,
GTF3C4, PRKDC, AEN, SMO, DESI2, TCHHL1, N4BP3, POLR3G, ZNF121, ICE1, ANOS1, ARL5B, ETF1, CAD, SINHCAF, UNC119B, IPO5, JMJD4, RUSC1, EP300, NASP, ROR1, LOC102724560, CDC6, AKIRIN1,
CRIPTO, TCF20, C6orf52, PLK4, PTBP1, PIP5K1A, RRAS2, EIF3B, NDC1, RP11-392O18.2, GEMIN4, PPRC1, ILF3, HNRNPD, RANBP2, HNRNPL, DIDO1, VASH2, NOLC1, RRP1B, ANKS6, HSPA4, PRPS1, E2F3, SRSF2,
FAM222B, WAPL, TXNL4A, RAC3, ZNF507, NLE1, FBXO5, GCN1, GATAD2A, MCM4, PPM1B, CTBP2, TEAD4, SRSF11, EID2, SLC30A1, HNRNPA0, UBR4, KDM4A, XPO5, RNF113B, AHCTF1, DDX21, TRA2B, SRSF1,
DDX39B, LARGE2, SACK1D, HCFC1, CNOT6, SSRP1, ANKRD18CP, NLGN4X, RP5-862P8.2, AC108039.1, PUS7L, KDM1A, UBA2, PDCD2, TDRP, NKX1-2, MTA3, INHBE, CDCA5, POU2F1, TSR1, MSH2, ARHGAP11A, FHIP1A, DHX15,
HUWE1, RFWD3, ZBTB39, USO1, PIK3R1, CHD4, NPM3, NFE2L3, KIF24, HOMER1, ZNF525, ZBTB44, ANKRD17, RPSA, TWNK, PPP1CC, RBM27, ESRP1, NODAL, UBA5, SETD5, PIF1, DSCC1, SMC4, ZIK1,
DROSHA, EEF2, FRAT2, PHGDH, HMGB3, IREB2, NAA50, EIF4B, NPM1, RPL13AP3, CCDC73, FOXH1, ZNF93, BEND4, ZNF649, CCNO, ZNF33BP1, FNDC10, OTUD4, LARS1, BUB1, KIF20A, EIF3A, POM121, MAN2A1

Transcription factor: ZNF398 (zinc finger protein 398)
